GO term: BRISC complex
Species: Sus scrofa
Database: Gene Ontology annotations
Description: A protein complex that contains the FAM175B/ABRO1, BRCC3/BRCC36, BRE/BRCC45 and MERIT40/NBA1 proteins, and specifically cleaves K63-linked polyubiquitin chains.
Identifier: GO:0070552
Parent terms: is a nuclear protein-containing complex
Aspect: cellular component
Evidence codes: IBA biological aspect of ancestor; IEA electronic annotation

Genes annotated directly (1):
- BABAM1 (BRISC and BRCA1 A complex member 1): part of, IEA; IBA

Genes annotated directly: part of, IEA (4):
SHMT2, BRCC3, ABRAXAS2, BABAM2
